Disease: periventricular leukomalacia
Species: Rattus norvegicus
Database: Rat Genome Database disease ontology annotations
Description: Degeneration of white matter adjacent to the CEREBRAL VENTRICLES following cerebral hypoxia or BRAIN ISCHEMIA in neonates. The condition primarily affects white matter in the perfusion zone between superficial and deep branches of the MIDDLE CEREBRAL ARTERY. Clinical manifestations include VISION DISORDERS; CEREBRAL PALSY; PARAPLEGIA; SEIZURES; and cognitive disorders. (From Adams et al., Principles of Neurology, 6th ed, p1021; Joynt, Clinical Neurology, 1997, Ch4, pp30-1)
Identifier: DOID:13088
Synonyms: Cystic Periventricular Leukomalacia; cystic periventricular leukomalacias; Neonatal Cerebral Leukomalacia; Periventricular Encephalomalacia; Periventricular Encephalomalacias; Periventricular Leucomalacia
Parent terms: is a encephalomalacia; is a cerebrovascular disease; is a Premature Infant Diseases
Evidence codes: IDA direct assay; IEP expression pattern; ISO sequence orthology

Genes annotated directly (37):
- Adgrg1 (adhesion G protein-coupled receptor G1): ISO from ClinVar PMID:15044805
- Aldh5a1 (aldehyde dehydrogenase 5 family, member A1): ISO from ClinVar PMID:17576681
- Arid1a (AT-rich interaction domain 1A): ISO from ClinVar PMID:25741868
- Asxl3 (ASXL transcriptional regulator 3): ISO from ClinVar PMID:25741868
- Cacna1a (calcium voltage-gated channel subunit alpha1 A): ISO from ClinVar PMID:23934111
- Chrna2 (cholinergic receptor nicotinic alpha 2 subunit): ISO from ClinVar PMID:28492532
- Cic (capicua transcriptional repressor): ISO from ClinVar PMID:25741868
- Cit (citron rho-interacting serine/threonine kinase): ISO from ClinVar PMID:25741868
- Cyp2u1 (cytochrome P450, family 2, subfamily u, polypeptide 1): ISO from ClinVar PMID:23176821
- Ddx3x (DEAD-box helicase 3, X-linked): ISO from ClinVar PMID:25741868
- Dennd5b (DENN domain containing 5B): ISO from ClinVar PMID:25741868
- Dnah11 (dynein, axonemal, heavy chain 11): ISO from ClinVar PMID:24033266
- Dpp6 (dipeptidyl peptidase like 6): ISO from ClinVar PMID:25741868
- Ebf3 (EBF transcription factor 3): ISO from ClinVar PMID:25741868
- Ehmt1 (euchromatic histone lysine methyltransferase 1): ISO from ClinVar PMID:28492532
- Foxg1 (forkhead box G1): ISO from ClinVar PMID:25741868
- Ifih1 (interferon induced with helicase C domain 1): ISO from ClinVar PMID:25620204
- Kdm5c (lysine demethylase 5C): ISO from ClinVar PMID:25741868
- Kmt2b (lysine methyltransferase 2B): ISO from ClinVar PMID:25741868
- Kras (KRAS proto-oncogene, GTPase): ISO from ClinVar PMID:25741868
- Mbp (myelin basic protein): IEP PMID:23614640
- Mecp2 (methyl CpG binding protein 2): ISO from ClinVar PMID:28492532
- Med12 (mediator complex subunit 12): ISO from ClinVar PMID:25741868
- Mob1a (MOB kinase activator 1A): ISO from ClinVar PMID:25741868
- Neb (nebulin): ISO from ClinVar PMID:25741868
- Nkx2-5 (NK2 homeobox 5): ISO from ClinVar PMID:25741868
- Parp1 (poly (ADP-ribose) polymerase 1): ISO PMID:21596035
- Pcgf2 (polycomb group ring finger 2): ISO from ClinVar PMID:25533962
- Pla2g6 (phospholipase A2 group VI): ISO from ClinVar PMID:18414213
- Pmm2 (phosphomannomutase 2): ISO from ClinVar PMID:11156536
- Sgta (small glutamine rich tetratricopeptide repeat co-chaperone alpha): ISO from ClinVar PMID:25741868
- Slc25a10 (solute carrier family 25 member 10): ISO from ClinVar PMID:25741868
- Surf1 (SURF1, cytochrome c oxidase assembly factor): ISO from ClinVar PMID:10443880
- Syvn1 (synoviolin 1): ISO from ClinVar PMID:25741868
- Tbck (TBC1 domain containing kinase): ISO from ClinVar PMID:16199547
- Tnf (tumor necrosis factor): IDA PMID:15765524; ISO PMID:8652010
- Tubb5 (tubulin, beta 5 class I): ISO from ClinVar PMID:25741868

Genes annotated directly: ISO from ClinVar (15):
- Cul4b (cullin 4B)
- Samhd1 (SAM and HD domain containing deoxynucleoside triphosphate triphosphohydrolase 1)
- Rpl10 (ribosomal protein L10)
- Ep300 (EP300 lysine acetyltransferase)
- Zbtb18 (zinc finger and BTB domain containing 18)
- Mcoln1 (mucolipin TRP cation channel 1)
- Myt1l (myelin transcription factor 1-like)
- Zfp292 (zinc finger protein 292)
- Erf (Ets2 repressor factor)
- Rph3a (rabphilin 3A)
- Tbce (tubulin folding cofactor E)
- Arid1b (AT-rich interaction domain 1B)
- Pqbp1 (polyglutamine binding protein 1)
- Clcn4 (Cl-/H+ antiporter 4)
- Rps6kc1 (ribosomal protein S6 kinase C1)
